Gene list: infection
Species: Homo sapiens
Database: Harmonizome dataset GAD High Level Gene-Disease Associations
Description: The state of being infected such as from the introduction of a foreign agent such as serum, vaccine, antigenic substance or organism. (Experimental Factor Ontology, EFO_0000544)
Set type: disease
Association: gene-disease associations curated from genetic association studies
Measurement: genetic association by data aggregation from genome-wide association and other genetic association studies

Genes (1596):
TNF, HLA-DRB1, CCR5, IL10, HLA-B, HLA-DQB1, IL1B, IFNG, MBL2, HLA-A, TLR4, IL6, CCR2, HLA-C, IL4, IL1RN, TLR2, CXCL12, SLC11A1, TGFB1, VDR, LTA, IL1A, ABCB1, CCL5,
HLA-DQA1, CD14, FCGR2A, IL12B, CCL2, IFNL3, CYP2C19, CXCL8, IFNGR1, CYP2B6, CD209, IL2, HFE, APOE, TLR9, IL4R, HLA-DPB1, NOS2, CX3CR1, IL18, IL13, TLR1, GSTM1, IFNAR1, SERPINE1,
IL1R1, TAP1, CTLA4, KIR3DL1, GSTT1, TAP2, BTNL2, IL10RA, IRF1, CLEC4M, KIR3DS1, MX1, IL12RB1, DEFB1, KIR2DL3, ACE, IL12A, KIR2DS4, TNFRSF1A, KIR2DL2, ICAM1, KIR2DL5A, ADRB2, TNFRSF1B, CYP3A4,
STAT1, CYP3A5, MMP9, NOS3, KIR2DS3, KIR2DS1, FCGR3B, MICA, HLA-DPA1, CR1, NOD2, IFNAR2, TIRAP, OAS1, TLR3, TLR5, CFTR, KIR2DL1, FUT2, JAK1, CXCR2, KIR2DS5, KIR3DL2, KIR3DL3, GSTP1,
FCGR3A, POLR1H, HLA-DRB5, HBB, MTHFR, IL5, TLR6, TLR7, KIR2DL4, CXCR4, KIR2DS2, P2RX7, CD36, TP53, IL12RB2, TLR8, HP, PTGS2, IL2RB, CRP, CYP2E1, IFNA1, HLA-DRA, F5, IFNGR2,
CYP2C8, PSMB8, HLA-G, CYP2D6, PTPN22, IL19, MMP3, IL10RB, MPO, TNFSF15, CD4, IFNA2, CCR3, SP110, SFTPA1, IL20, NAT2, CCL11, HAVCR1, PRF1, CYBA, FCN2, TYK2, IL2RA, IL6R,
SFTPD, CXCL2, PECAM1, LBP, CCL8, IRAK4, CD40LG, IRF3, AGT, MIF, FAS, ABO, CFH, PACRG, IL24, RIPK2, IFNB1, NFKB1, STAT5A, VARS2, TLR10, HSPA1B, SCGB1A1, HMOX1, VCAM1,
NOS1, CD80, CD86, GNB3, MICB, IL18R1, IFNA6, HLA-DRB3, G6PD, SFTPB, TGFB2, CCL3, CCL1, CCL7, CCL4, HAVCR2, IKBKB, NR3C1, IFNA8, IFNA5, EIF2AK2, TBX21, OAS3, OAS2, OASL,
IL3, IL9, C3, C5, NFKBIA, SOCS3, IL1R2, CSF2, SERPINA1, HSPA2, MASP2, CHUK, IFNA14, STAT2, CD28, IL9R, CHIT1, COMT, IL15, MS4A2, CCL13, CCL16, JAK2, CYP1A1, CYP2A6,
HSPA1L, CXCR6, IL22, CCL23, CCL24, CCL26, LDLR, STAT6, PSORS1C1, MMP1, HLA-DMA, RNF39, TGFBR1, SFTPC, NFKBIL1, CXCL3, MYD88, IL5RA, NOD1, CASP1, NCF2, IRAK1, TRB, CDH1, SLC6A4,
IRF7, IRF5, PRKN, CD40, FCGR2B, CXCL14, ADAR, FASLG, IL16, LTF, ALOX5, SELL, APOBEC3G, CXCL10, CXCL13, IFNA13, STAT3, SELE, FCER1A, PSMB9, IL21, IL26, TIMP1, NOTCH4, NFKBIE,
HNMT, DEFA4, ITGB3, ITGB2, MUC7, MUC4, NFKB2, FOS, IL11, SOD2, CCL15, CCL17, CCL18, CCL19, ARG1, TAC1, BPI, HSPA1A, ELP1, PF4, CYSLTR1, CXCR3, EDN1, CCL28, CCL22,
CCL25, CCL27, IL13RA2, IL13RA1, NGFR, MUC5AC, CYP19A1, CSF3R, TIMP2, LST1, FUT3, MMP7, MMP2, JUN, CD81, FOXP3, CHIA, PGM1, MMP16, TRAF6, IL23R, RNASEL, VEGFA, SLC22A4, RXRG,
RAD50, IL2RG, HLA-DRB4, F2, SPP1, TGFBRAP1, CXCL1, CXCL5, CXCL6, CXCL9, CIITA, ADAM33, EPHX1, MUC5B, AKT1, UGT1A1, MUC2, MUC1, PPBP, GNLY, SOX5, AGTR1, HDC, IL15RA, PTPRC,
VIP, FCER2, CXCL16, IL7, DPP10, GZMA, GZMB, TACR3, TACR2, C2, SOCS2, LTB, CSF3, GATA3, PHF11, PRRC2A, STAT4, SFTPA2, PTPN11, HLA-DQB2, PPP3CC, MCL1, HLA-DMB, PLA2G2A, PC,
TRIM5, IFNW1, STARD3NL, NCR3, CTSG, NFKBIB, CRHBP, IFNA21, DEFA3, SCO1, PPIA, HLA-DOB, GLO1, FADD, CRHR2, CRHR1, IL33R, MBP, PRSS1, TNXB, GAB1, SPTBN1, NIPSNAP2, TBK1, PLA2G4A,
PDCD1, KARS1, BAG6, IL1RAP, MAPK14, TIMP4, TIMP3, MMP8, ALDH2, SLC22A5, TCN2, POLG, LPL, NLRP3, APOA5, IFI27, PLCE1, TRAF2, TRAF5, ESD, EIF2S1, CYP17A1, COL2A1, NDUFB7, ABCA4,
MYLK, GSTT2, CYP27B1, GRIN2A, GNAS, CRH, SLCO1B1, NQO1, TOMM70, HCRTR2, TRAM1, GYPC, TNFSF10, ADH1C, CDC42, HSD3B1, OGG1, HBA1, GJB2, CPT1A, CASP8, PON1, TRIM10, CCRL2, PPARG,
PTX3, LMAN1, IDH1, CTRC, EGFR, TGFBR3, HIBCH, MTHFD1, LTBP2, IRF2, BID, CCR6, PIK3CA, PIK3CG, COL1A1, ACP1, MC1R, ESR1, IFNL2, EGF, CCR1, PIK3CB, SOCS1, LAMA2, UGT2B7,
THBS4, GC, COL3A1, CYP2C9, APOBEC3B, POLG2, FKBP5, IFNA10, IFNA17, DDC, CPS1, OPA1, ITGAE, ABAT, CFB, CFP, OPA3, TIMM44, PDK1, PDK2, PDK4, ATP5F1C, MTCH2, MTCH1, PLA2G3,
GHITM, WNT1, AGXT, NGLY1, ADAM10, ADAM18, MEPE, HAGH, MPHOSPH6, GJB6, ADSL, NUP107, C4B, ADCY9, XRCC1, ELAC2, MCCC1, ACACA, ACACB, PLA2G2E, PLA2G2D, PLA2G2F, BCL9, BCL2, KLHDC2,
RAB6A, RAB6B, RAB6C, TFAP4, NAT1, COX5A, COX5B, SUPV3L1, MPC1, MMAB, TYR, FECH, PHYH, GLDC, EFCAB14, PLOD3, AIF1, AGPS, GPC5, ALDH3A2, MOBP, DHX29, PPA2, SPAST, MOS,
PDHA2, MRPS17, CKMT2, MLYCD, MRPS9, MRPS7, MRPS6, MRPS2, AKR7A2, PLCD4, PLCD3, PLCD1, BCL2L13, HSD11B1, ALDH1B1, COX7A2L, SDCCAG8, NCOA4, CISH, AOAH, IDI1, PGR, CA5A, F13B, HSPD1,
MTX2, MTX1, LIAS, ATP10D, TPI1, CTSZ, PDPR, LYN, ACOT13, MUCL3, DEFA6, DEFA5, DEFA1, NRP1, HS6ST2, TXN2, CHST11, CHST13, CHST12, ROCK1, ROCK2, SCNN1A, PPIF, PPIB, PDE7A,
AMT, EPHA5, TF, BBOX1, MC3R, ITGB5, FGR, FGB, LY96, ALDH5A1, CLYBL, C1QBP, ABCB6, ABCB8, CD58, LRP8, MAP4, HK2, HK3, HK1, MSRA, MAPKAPK3, PDHX, PDHB, TRAPPC8,
RELA, IGF2, IGF1, CYP27A1, SSB, CXADR, CYP24A1, MAD2L1, ZFP90, AADAT, LRRK2, MRPL10, MRPL12, MRPL13, MRPL14, MRPL15, MRPL16, MRPL17, MRPL18, MRPL19, FBH1, PHF3, AUH, CERK, IMMP2L,
GFER, C6orf15, CHI3L1, SEC14L1, SOD1, NIT1, NUP153, NUP155, MAPK1, MAPK8, MAPK9, HCK, NEDD9, AGXT2, DAB1, COX6C, COQ4, NIF3L1, DRD2, TNFRSF10A, PROCR, KIF3C, KIF3A, TMEFF2, COX6A1,
HSD17B8, HSD17B4, HSD17B7, SLC29A1, ACADSB, ERCC3, MRPS16, MRPS15, MRPS14, MRPS12, MRPS11, MRPS10, APOC4, APOC2, APOC3, APOC1, FASTK, OXA1L, DPM1, CDH13, ARG2, ABL1, FASN, CD53, GARS1,
TCIRG1, SIGIRR, MTIF3, MTIF2, FXN, PINK1, POLR3F, HMGCS2, DELE1, KRAS, ACO2, GML, IGHG1, ACO1, MKRN2, POU1F1, RARS1, PTGES2, MCM8, MRPS18A, MRPS18B, MRPS18C, DUOX1, DUOX2, ECH1,
BICRA, NOX1, NOX3, NOX5, NOX4, PGS1, UBE3A, MTRF1, QDPR, PTGIS, MEN1, ICAM3, IFI44, MTHFD2, PRSS3, PRSS2, MAT2B, FHL3, FTH1, GLRX2, KLHL1, WHR1, GRTP1, PLCG2, HDHD5,
TOMM40, TFB2M, GP2, ATIC, IKBKG, ANKRD6, NMT1, EDN2, TGFA, PLAU, PLAT, SMAD3, MR1, APC, IGFBP3, HBE1, CLIC4, SPG7, KCNK9, NUP160, OGDH, H3-3A, RAP1B, ATP6V0A1, ATP5F1A,
ACOX3, ENDOG, KRT5, KRT8, MRPL39, THAP12, EDNRA, APOF, APOB, APOH, ALAS1, MRPL43, MRPL42, MRPL40, MRPL47, MRPL46, MRPL44, MRPL49, MRPL48, NGF, BMX, AS3MT, KEL, CAV2, MRPS28,
MRPS26, MRPS27, MRPS24, MRPS25, MRPS22, MRPS23, MRPS21, NFS1, DMAC2L, ATP5PF, ATP5ME, ATP5PD, ATP5PO, ME3, ME2, ATP5F1E, CLPX, CLPP, DOC2B, TM9SF2, ACAA2, ACAA1, PLA2G4C, PLA2G4B, GNG5,
GNG2, MTO1, ELN, CYBB, FCN3, SULT2B1, HSPB7, NAV2, IREB2, TAF1, IGKC, ATP5IF1, ACLY, MPV17, PISD, PRKG2, AGR2, ACSM1, ACSM3, AGO3, MAPK10, MAPK11, MAPK13, FZD5, AK3,
AK2, BCKDK, TFIP11, H3C2, MTG2, PARL, PSORS1C3, DDX5, HLA-E, ALDH6A1, PRKRA, TST, TANK, ATP5MF, PEX11B, PAFAH1B1, PAFAH1B2, MGAT1, GLRX, SHMT2, SHMT1, PURA, IGHMBP2, TIMM10B, CARD11,
TFAM, LACTB, TNFRSF10B, LCP2, DDX10, ITPKA, MMUT, CHAT, COL5A2, COL5A1, DUT, ASAH2, DHODH, PARP1, TFDP2, HARS2, AFG3L2, PIK3R1, PTCRA, ANKRD9, PDGFB, SPTLC2, ABCD3, ABCD2, GRAP2,
NUP133, PRKAR1B, NIPSNAP1, MTRR, TK2, MFN2, MFN1, CYP7B1, UQCRH, UQCRB, FCAR, SDHA, SDHC, SDHB, SDHD, IFNK, ADRA1D, TOMM7, HMGB1, DNAJB1, RAB28, GRSF1, INPP5D, CASR, ANXA1,
CPT2, RPL35A, MMP14, MMP15, MMP17, MMP10, MMP11, MMP12, MMP13, AMACR, AZU1, DDX55, GATM, GATB, DNAH8, LAG3, ETF1, IL18BP, CLN3, PLAAT4, LETM1, EFEMP1, EFEMP2, WNT5A, TXN,
WARS2, IL17F, IL17C, DDAH1, DDAH2, KIF1B, SLC25A21, SLC25A27, ICAM5, ICAM4, CTDSP1, MAP4K2, GPD2, MICU1, NELFE, APOA1, XPO1, DBT, MED6, TCF7, MDN1, PRDX6, PRDX5, PRDX3, PRDX1,
PITX1, RDH13, CD34, ACADS, ACADL, ACADM, ACAD8, ACAD9, GALC, RCN1, TRAF1, TRAF3, TRAF4, GRM5, HSPE1, DHRS4, DHRS1, TPO, ECHS1, AMELX, TOR2A, GPR78, FLT1, TSHR, PRKX,
IL23A, LCK, PITRM1, RNASE3, TOMM22, SDC1, IDH3B, DGKI, DHX33, CABIN1, NDUFB9, NDUFB6, NDUFB5, NDUFB4, NDUFB3, NDUFB2, MRRF, PHB1, SH3GL2, TENM4, ARHGEF28, OSMR, GABARAP, SLC22A6, SLC22A3,
MRM2, TNFSF4, GMPPB, SPTB, YME1L1, SURF1, DNAAF9, ATP5MC3, ATP5MC2, SPR, GPT2, CFLAR, ZAP70, RAC2, RAC1, DNAJA3, MRPL24, MRPL27, MRPL21, MRPL20, MRPL23, MRPL22, MRPL28, TRNT1, PTGS1,
BMP6, CHDH, PRDM14, GRPEL1, GRPEL2, QRSL1, BCAT2, BCAT1, ACAT1, ACAT2, MMP25, MMP24, TSFM, HLA-DRB6, TUFT1, MRPS34, PTK2, STOML2, TIMM8A, TIMM8B, NT5M, NT5C, COQ7, COQ6, COQ3,
GPANK1, ICOS, OR5V1, NUDT13, DRG2, TFRC, TFR2, SARS2, KYNU, NDUFV2, IVD, NRDC, MTHFS, DDOST, MX2, ZNF354A, RTN4IP1, TIMM9, KCNIP3, RPS6KA4, RPS6KA6, RAB24, COX10, COX11, COX15,
ETFA, TGFBR2, ETFB, TDRKH, CTDP1, RDH14, PRODH, MKI67, CACNG1, RPL34, PTGER2, PTGER3, TNFRSF8, TNFRSF4, GUCY2D, SNPH, F7, SARS1, EPS8, SLC25A20, SARDH, CYP1B1, PTGFR, LIPT1, NDUFA6,
NDUFA7, COXFA4, NDUFA5, NDUFA2, NDUFA3, NDUFA8, NDUFA9, HIBADH, TNFAIP1, OR12D3, ARHGEF12, CYLD, TGFB3, MTERF1, VAMP1, VAMP8, SLC23A1, GOSR2, FLII, SIRT3, SIRT5, NAGS, TNFSF18, SFXN4, SFXN5,
SFXN2, SFXN1, CCT7, CROT, WNK1, TFB1M, DLAT, ADH1B, SLC30A6, OLFM1, LRPPRC, NNT, FDPS, AQR, PRL, NUDT8, DLD, NUDT2, LARS1, EPHX2, POLR1HASP, KTN1, APOA2, SLC16A1, BMP8B,
BGLAP, ABCF2, DDR1, MTTP, IL17RE, UCP1, NCOR2, UCP3, TEC, HADHB, HADHA, ATPAF2, ATPAF1, LARS2, EHHADH, NME4, NME6, NME1, NME2, NME3, TIAM2, GSTM2, GSTM3, CPT1C, CPT1B,
TPST2, DUSP14, BCS1L, NRAS, P4HA2, FDXR, MRPL54, MRPL55, MRPL57, MRPL50, MRPL51, MRPL52, FDX1, NF2, SCARB1, MDH2, MDH1, AKT2, AKT3, PKD1L1, PKD1L2, NCF1, NCF4, ABHD16A, GLYAT,
IRAK2, IRAK3, SOX11, C4A, MCCC2, KLRD1, SLC25A3, HGS, RTN2, IER3, BTLA, RAB1B, PRODH2, NAXE, PON2, NBEA, GLUD1, UGT1A8, MCEE, ADIPOQ, MUC6, TSG101, FGL1, FGL2, UQCRFS1,
BTK, HMGCL, PRMT6, CX3CL1, GCDH, SPINK1, DMGDH, ARPC1A, PTGES, ADA, MC4R, PLCG1, IKBKE, DYRK1A, AGMAT, EXOG, COQ8B, ADCK5, ADCK2, COQ8A, ADCK1, SCN2A, IDH2, IFITM1, A4GALT,
MRPL41, MRPL45, SLC26A4, SLC26A9, SQOR, AKAP10, JAG1, USP26, TERF2IP, TREM1, ZBTB2, IMMT, ENAM, SEPTIN8, ALDH4A1, MPST, ALDH7A1, YES1, MUTYH, TNFRSF13B, SUCLA2, LILRA3, CYB5R2, CYB5R1, DEFB103A,
KLRC1, KLRC4, CYP11B2, CYP11B1, AGTR2, ABCC4, ABCC2, ENPP1, MRPL58, TRAP1, IFNA7, IFNA4, TIMM22, ELF2, LDHD, LDHA, LDHB, SERPINH1, LAPTM5, COX4I2, COX4I1, UQCRC2, UQCRC1, TUFM, HABP2,
CLNS1A, MTRF1L, SRC, TIMM17A, PIGH, PIGK, CRY1, AKAP1, LTC4S, DNAJC4, BAX, BAD, PMPCB, PMPCA, P2RY2, P2RY1, ME1, ATP5MG, SLC22A11, TOP1MT, UCP2, FPR1, TAS2R38, NDUFS1, NDUFS2,
NDUFS3, NDUFS4, NDUFS5, NDUFS6, NDUFS7, NDUFS8, ZDHHC19, HINT2, RILP, COX7A1, COX7A2, ZNF436, SLC4A10, AP1B1, RAB4B, NARS1, CHORDC1, POMC, RPS14, RRAGB, RNASEH1, LTBP4, LTBP3, LTBP1, CRAT,
SLC25A19, SLC25A16, SLC25A15, SLC25A13, SLC25A12, SLC25A11, SLC25A10, STAR, RAB11A, RAB11B, IRF4, UNG, PARK7, SLC25A18, TNFRSF18, NDUFA10, AMBN, IDH3A, FNTA, AP2M1, GCAT, PIK3CD, ARF1, AASS, CD44,
CD46, FPGS, PAK5, PAK1, PAK2, FYN, CKM, CUL5, MRPL4, MRPL2, MRPL3, MRPL1, MRPL9, NR1I2, MSX2, CXCL11, ACP6, GLS, NT5C3A, MTMR4, STXBP5, PRKCA, PRKCQ, TOMM34, MBL1P,
OXR1, TFE3, ECI2, DGUOK, SSBP1, CYP11A1, PGC, NDUFC2, DMXL1, RANBP1, RANBP2, DEFB104A, CCNT1, APOBEC1, PLCB1, PLCB2, PLCB3, PLCB4, A2M, OAT, COG3, COG2, COG4, AR, NDUFAB1,
IFNL1, TIMM10, BPHL, RNF26, MARS1, SLC11A2, ATP5PB, PSME2, FURIN, CDSN, CCR7, CCR9, GSR, CASP10, GOLPH3, IDE, NR0B2, BAK1, PCK2, MRPL36, MRPL37, MRPL34, MRPL35, MRPL32, MRPL33,
MRPL30, THOC2, PPOX, NLN, ELOA, BCKDHB, BCKDHA, C6, CS, PTS, LAP3, PGRMC2, PGRMC1, PCDH11X, IGF1R, IL7R, TAS1R2, RBMS1, ABCB10, ACE2, PTK2B, TXNRD2, TXNRD1, FBXO21, PCCB,
PCCA, ATP6V1G2, LAMTOR5, CYCS, DDX3X, GPX1, CBS, PRDM7, AFG1L, KL, MRPS35, KGD4, MRPS31, MRPS30, MRPS33, ALDH9A1, DYSF, ABCA9, FH, NDUFV3, NDUFV1, CSK, CCHCR1, SERPING1, CYC1,
THBS2, SCP2, RAB35, RAB32, RAB3D, HSPA6, HSPA4, PPP2R2A, NTHL1, DAP3, UXS1, GCK, PROC, CYLC1, DLST, SLC25A2, SLC25A1, SLC25A4, VDAC3, VDAC2, VDAC1, ADRB1, ADRB3, ACYP2, PROX1,
DECR1, ABCC12, HIP1R, DHFR, MIPEP, SLC2A1, CEACAM1, CEACAM6, CREBBP, ADD1, LSM3, SUOX, NDUFB10, GOT2, RHCE, ZNF229, ATP5MC1, PLEKHA3, MYH3, MYH9, PIP5K1C, PHF12, CYP21A2, GK2, CAPN6,
FKBP8, IFNA16, PANK1, PANK2, NFASC, GPX4, TUBGCP6, SPTAN1, RPL10A, USP6, TNFRSF11B, ETFDH, GBP2, HTATSF1, BMPR1A, SUCLG2, SUCLG1, ALDOB, HAO2, SNHG32, SELP
